Compound: WAY-641847
Species: Homo sapiens
Database: Probes & Drugs

Targets (7):
- FBXO3 (F-box protein 3): biochemical pActivity 4.6
- FTL (ferritin light chain): biochemical pActivity 4.55
- GAA (alpha glucosidase): biochemical pActivity 4.9
- HTT (huntingtin): biochemical pActivity 4.9
- LMNA (lamin A/C): biochemical pActivity 4.8
- MAPK1 (mitogen-activated protein kinase 1): biochemical pActivity 4.5
- RORC (RAR related orphan receptor C): biochemical pActivity 4.55
